Organism: Homo sapiens
Source: MSigDB 2026.2.Hs, KEGG MEDICUS pathways

Members (5):
- GLS2 (glutaminase 2)
- SLC17A8 (solute carrier family 17 member 8)
- GLS (glutaminase)
- SLC17A6 (solute carrier family 17 member 6)
- SLC17A7 (solute carrier family 17 member 7)

Gene set: KEGG_MEDICUS_REFERENCE_GLUTAMATE_TRANSPORT_IN_SYNAPSE
Pathway Definition from KEGG: Glutamine -- GLS -> Glutamate(cyto) -- vGLUT -> Glutamate(vesicular). Glutamate transport in synapse. Pathway ID: N01886. Pathway type: Reference. Pathway class: nt06544 Neuroactive ligand signaling.
Exact source: N01886
